BIOCARTA_MET_PATHWAY
Mus musculus, MSigDB 2026.2.Mm, BioCarta pathways

Signaling of Hepatocyte Growth Factor Receptor. The hepatocyte growth factor receptor, also called c-Met, is activated by HGF and stimulates proliferation of hepatocytes and other cell types. Mutated forms of the HGF receptor are associated with oncogenesis and metastasis, making the HGF receptor a potential therapeutic target for cancer drugs. Changes in cell motility, cell shape, adhesion, resistance to apoptosis, and anchorage independent growth all contribute to the role of c-Met in cancer. The HGF receptor is a heterodimer with tyrosine kinase activity and associates with a multiprotein complex involved in downstream signal transduction. The HGF receptor can associate with several different signaling systems, including src, Grb2/SOS, PI3 kinase and Gab1. One of the major substrates of the activated HGF receptor tyrosine kinase is the adaptor protein Gab1. Gab1 interacts with Crk and CrkL, two proteins with SH2 and SH3 protein interaction domains that couple to signaling further downstream. The actions of HGF on paxillin, DOCK180 and Rap1 mediated through GAB1 and other members of this complex alter cell motility. Regulation of Rho, Rac1 and CDC42 pathways in response to HGF all contribute to changes in cellular motility. Another target of the HGF receptor kinase is the focal adhesion kinase, FAK. The activation of FAK induces the formation of focal adhesions, a preliminary step to increased cell motility and tissue invasion by transformed cells, and paxillin phosphorylation may also alter cell adhesion of Met transformed cells. Src and p130cas are required for the role of FAK in HGF induced cellular transformation. HGF also blocks anoikis, the induction of apoptosis through suspension of cells, by acting on Erk and AKT kinases. This activity may contribute to anchorage independent growth of Met transformed cells. Signaling by integrins also plays a key role in the activation of tissue invasive growth by HGF. The alpha6beta4 integrin acts as a cofactor along with Meta to participate in cell growth and proliferation. In addition to altering cell adhesion, proliferation and cell motility, HGF alters cellular transcription through activation of STAT3. STAT3 activation by HGF is independent of PI3 kinase or map kinases and alters gene expression leading to changes in cellular shape. Although HGF is associated with cellular proliferation and survival, in rat liver epithelial cells HGF induces apoptosis and inhibits cell growth.

Members (33):
- Crk (Crk proto-oncogene, adaptor protein)
- Mapk3 (mitogen-activated protein kinase 3)
- Sos1 (SOS Ras/Rac guanine nucleotide exchange factor 1)
- Rap1a (Rap1a member of RAS oncogene family)
- Elk1 (ETS transcription factor ELK1)
- Map2k1 (mitogen-activated protein kinase kinase 1)
- Map2k2 (mitogen-activated protein kinase kinase 2)
- Gab1 (growth factor receptor bound protein 2-associated protein 1)
- Rasa1 (RAS p21 protein activator 1)
- Met (met proto-oncogene, receptor tyrosine kinase)
- Grb2 (growth factor receptor bound protein 2)
- Hgf (hepatocyte growth factor)
- Crkl (Crk like proto-oncogene, adaptor protein)
- Pik3r1 (phosphoinositide-3-kinase regulatory subunit 1)
- Hras (Hras proto-oncogene, GTPase)
- Itgb1 (integrin beta 1 (fibronectin receptor beta))
- Mapk8 (mitogen-activated protein kinase 8)
- Jun (Jun proto-oncogene, AP-1 transcription factor subunit)
- Stat3 (signal transducer and activator of transcription 3)
- Itga1 (integrin alpha 1)
- Pten (phosphatase and tensin homolog)
- Map4k1 (mitogen-activated protein kinase kinase kinase kinase 1)
- Rapgef1 (Rap guanine nucleotide exchange factor (GEF) 1)
- Pik3cg (phosphatidylinositol-4,5-bisphosphate 3-kinase catalytic subunit gamma)
- Fos (Fos proto-oncogene, AP-1 transcription factor subunit)
- Ptk2b (PTK2 protein tyrosine kinase 2 beta)
- Raf1 (Raf1 proto-oncogene, serine/threonine kinase)
- Mapk1 (mitogen-activated protein kinase 1)
- Pak1 (p21 (RAC1) activated kinase 1)
- Pik3ca (phosphatidylinositol-4,5-bisphosphate 3-kinase catalytic subunit alpha)
- Rap1b (RAS related protein 1b)
- Acta1 (actin alpha 1, skeletal muscle)
- Ptpn11 (protein tyrosine phosphatase, non-receptor type 11)
